DENND4C
Homo sapiens, miEAA, miRTarBase mature

microRNAs (44):
- hsa-miR-1227-3p
- hsa-miR-1263
- hsa-miR-129-5p
- hsa-miR-1304-3p
- hsa-miR-150-3p
- hsa-miR-2113
- hsa-miR-215-3p
- hsa-miR-223-5p
- hsa-miR-302f
- hsa-miR-3148
- hsa-miR-33a-3p
- hsa-miR-3664-5p
- hsa-miR-3672
- hsa-miR-3978
- hsa-miR-4639-3p
- hsa-miR-4659a-5p
- hsa-miR-4659b-5p
- hsa-miR-4714-3p
- hsa-miR-4775
- hsa-miR-4776-3p
- hsa-miR-4781-3p
- hsa-miR-496
- hsa-miR-5010-3p
- hsa-miR-5189-3p
- hsa-miR-548ae-3p
- hsa-miR-548ah-3p
- hsa-miR-548aj-3p
- hsa-miR-548am-3p
- hsa-miR-548aq-3p
- hsa-miR-548j-3p
- hsa-miR-548x-3p
- hsa-miR-550b-2-5p
- hsa-miR-5582-3p
- hsa-miR-5590-5p
- hsa-miR-5692a
- hsa-miR-590-3p
- hsa-miR-6124
- hsa-miR-633
- hsa-miR-6773-3p
- hsa-miR-6794-3p
- hsa-miR-6864-3p
- hsa-miR-6879-3p
- hsa-miR-7849-3p
- hsa-miR-8055
